Disease: Delayed eruption of permanent teeth
Species: Homo sapiens
Database: DisGeNET, all sources
UMLS: C1849540
Class: Finding

Score 0.1 to 0.3 (10):
- RUNX2 (RUNX family transcription factor 2)
- CTSK (cathepsin K)
- GJA1 (gap junction protein alpha 1)
- KCNJ2 (potassium inwardly rectifying channel subfamily J member 2)
- NPHS1 (NPHS1 adhesion molecule, nephrin)
- ROR2 (ROR family WNT receptor 2)
- SMARCB1 (SWI/SNF related BAF chromatin remodeling complex subunit B1)
- FAM20A (FAM20A golgi associated secretory pathway pseudokinase)
- TBC1D24 (TBC1 domain family member 24)
- ADAMTSL1 (ADAMTS like 1)
